GO term: retrograde transport, vesicle recycling within Golgi
Species: Saccharomyces cerevisiae S288C
Database: Gene Ontology annotations
Description: The retrograde movement of substances within the Golgi, mediated by COP I vesicles. Cis-Golgi vesicles are constantly moving forward through the Golgi stack by cisternal progression, eventually becoming trans-Golgi vesicles. They then selectively transport membrane and luminal proteins from the trans- to the medial-Golgi while leaving others behind in the trans-Golgi cisternae; similarly, they selectively move proteins from the medial- to the cis-Golgi.
Identifier: GO:0000301
Synonyms: retrograde (vesicle recycling within Golgi) transport
Parent terms: is a intra-Golgi vesicle-mediated transport
Aspect: biological process
Evidence codes: IBA biological aspect of ancestor; IMP mutant phenotype; NAS non-traceable author statement

Genes annotated directly (11):
- COG1 (Golgi transport complex subunit COG1): involved in, IMP PMID:11703943; NAS PMID:15932880
- COG2 (Golgi transport complex subunit COG2): involved in, IMP PMID:11703943; NAS PMID:15932880
- COG3 (Golgi transport complex subunit COG3): involved in, IMP PMID:11703943; NAS PMID:15932880; IBA
- COG4 (Golgi transport complex subunit COG4): involved in, IMP PMID:11703943; NAS PMID:15932880; IBA
- COG5 (Golgi transport complex subunit COG5): involved in, NAS PMID:15932880
- COG6 (Golgi transport complex subunit COG6): involved in, NAS PMID:15932880; IBA
- COG7 (Golgi transport complex subunit COG7): involved in, NAS PMID:15932880
- COG8 (Golgi transport complex subunit COG8): involved in, NAS PMID:15932880; IBA
- DOP1 (Dop1p): involved in, IMP PMID:30981741; IBA
- ERD1 (Erd1p): acts upstream of or within, IMP PMID:34821548
- YPT6 (Rab family GTPase YPT6): involved in, IMP PMID:12401784

Complexes and other annotated entities (1):
- COG Golgi transport complex: involved in, NAS PMID:15932880
